ZBTB21 (zinc finger and BTB domain containing 21)
Homo sapiens, ChEA3 tissue library, upper GI

Content: genes co-expressed with the factor in samples of this tissue

Co-expressed genes (300):
RP11-109L13.1, SLC25A31, RPL7AP10, AC104076.2, RP11-569A2.2, AC133965.1, CTC-512J14.5, RP11-474G23.1, OR7E101P, SFTPD, ZDHHC23, OR8B5P, SLC9C2, RP11-771F20.1, RP11-346D6.4, RPSAP26, PRR22, GCNT2, GNRH1, RPL21P2, PI4K2B, RP11-524O24.2, RPSAP15, HSD17B4, RP5-988G15.1,
VASH1, KRTCAP3, CCNG1, UGT8, SLC18A2, ERG28, PHC1, RP11-235E17.2, CNBD2, ZNF648, JADE3, RRN3, NAXD, TPRG1L, HNRNPH2, ZNF454, HS2ST1, SPDYE8, ARPIN, CLCN5, RPL8P2, AC009413.2, STAMBP, RP11-26H16.1, ELOVL7,
ETV4, G6PC2, AOC2, GPER1, ZNF275, RP11-364L4.1, HSPB1P2, RHOU, IFT27, RP11-544M22.13, C1GALT1, RPS6P16, PRPF3, RP11-478C6.2, SLAIN2, RP11-744K17.8, RAB33A, RP11-574M7.1, TSGA13, SIRAL1, RP3-342P20.2, METTL26, RPSAP61, TLL1, PFN1P6,
ALG1, MRPL11, RP11-163E9.1, TRMT61B, CORO2A, AC005086.3, ZCWPW1, RP11-340I6.4, CTD-2568A17.1, UBTD2, ICAM4, ADPRS, DAZAP1, ALDH6A1, ZFAND1, ZDHHC11B, COQ8A, KIAA0753, ST20-MTHFS, RIPOR1, POMGNT1, ENDOD1, MTND4LP5, LIN7C, PEX2,
RP11-460N11.2, SNTG2, NDUFA10, RPL12P12, PIGS, RPL21P135, FBXO7, SYNJ1, ATP6V1G1P7, CCNF, ATP6V1C2, WDFY1, NRIP1, DNAJB7, MTNAP1, SSX1, RAPGEF2, CACNA1F, SYAP1, RPL18P13, CA8, NANOGNB, SPDYE10, TEX264, RPL17P33,
NANS, SFT2D1, PTPN12, TRMT2A, IRGM, MTA3, EXPH5, TFEB, PPM1H, CYP39A1, SIGLEC16, CTBP2, CCDC150, DHX40, LRRC56, GEMIN4, MTUS1, MAGI1, BBC3, YEATS2, INO80B-WBP1, SERINC5, PNRC2, ID1, PIK3CB,
YKT6, ZNF326, ALAD, EBP, CSGALNACT1, MRPL3, SLC44A3, SYVN1, MED25, SOAT1, PDIA5, SLC25A32, CNP, ACP2, STYXL1, SOX6, VWDE, WASHC2A, UBR7, CHST3, VWA7, OR7E38P, PDE7A, JPH3, ZKSCAN1,
PDGFRL, ELP3, PPFIBP2, H3-5, YDJC, PIAS4, TADA3, TIAL1, H2AC12, NAT16, TELO2, SLC27A5, GNG12, TMEM143, PRXL2C, GGA2, TIGD2, RGL2, CHIC1, ST20, CCDC126, PNPLA1, MARCHF9, MASP2, NUP205,
RP11-64D22.1, ACTR5, ZNF33B, NBDY, TM9SF1, BCRP2, COG4, SLC25A36, WASH3P, ZHX2, RP11-624J6.2, NLRP11, HDAC10, BOK, NATD1, ARFGEF2, MKRN2OS, MRPS17, NR4A2, SMCO4, FBH1, MLH1, TBL3, MFSD11, SLC19A2,
RPSAP19, NUTM2D, AGPAT5, CHURC1-FNTB, PLA2G2C, C1orf216, TSR2, VPS25, DTWD2, SDR42E2, MSS51, TLR10, DNPH1, NLRP12, CYP4V2, CLIC6, ZNF253, RP11-309L24.4, CSNK2A1, PFN1P8, NAALAD2, EXOC6B, DCXR, ZNF138, GLYAT,
PGP, RFC1, EEF1GP8, PLP2, METTL17, PKP4, SPDYE16, DCUN1D5, FABP5P2, BOLL, PARP1, RPL7AP34, TMEM179B, USP15, PAFAH1B2, C10orf95, SLC12A2, MRPL16, RPL17P25, SLC39A5, TMED1, SPRY4, NAGLU, UTP6, SDHB,
CTD-2651B20.2, STRADA, TTC4, PRMT5, PSMD5, NUDT4, RP11-270C12.3, ELAVL1, FANCC, NAGPA, MCTS2, MASP1, TRMT2B, MTRNR2L13, STYK1, SENP1, SMCR8, RP11-16E23.4, CYP1A2, TECRP1, SURF6, ZNF561, HAUS7, IRX5, ERICH1
